Organism: Drosophila melanogaster
Source: FlyEnrichr library GO Biological Process GeneRIF Predicted zscore
Set type: genes predicted for the term from their co-expression with genes already linked to it

Genes (33):
Ace, AGO1, Atg1, bchs, bun, CaMKII, CenG1A, CG3632, chico, dally, daw, Dif, drpr, elB, ewg, gzl, Ilp6, IP3K2, Lpin, Mctp, Nep3, Pcf11, PGRP-LC, Plc21C, Pur-alpha,
Rbfox1, Rim2, Sdc, Shal, svp, Sxl, wit, wnd

Gene list: regulated exocytosis (GO:0045055)
